# ZNF736 (zinc finger protein 736)

Organism: Homo sapiens
Source: ChEA3, GTEx co-expression library
Content: the 300 genes whose expression follows the factor's most closely across GTEx samples

Co-expressed genes (300):
ZMYM2, SFPQ, MBTD1, BTAF1, SRSF11, FAM76B, PAN3, ZNF525, NKTR, TRIM33, RBM25, BAZ2A, SECISBP2, RBM26, MDM4, HNRNPH1, MTF2, SNRNP200, ZNF518A, MSH5, TBC1D32, DCAF16, METTL3, U2SURP, CEP95,
PRRC2C, ZNF345, ZNF207, QRICH1, HNRNPA3, TASOR, MDC1, ILF3, SREK1, CTDSPL2, LRIG2, SETDB2, ADNP, CPSF6, SF3B1, TPR, YTHDC2, KNTC1, WDR33, RBM5, TENT2, PPWD1, BCLAF1, ZMYM6, UBAP2L,
GIGYF1, OGA, EP400, RASA1, UVSSA, CNTRL, ARID2, RBBP4, ANKHD1, SRRM1, TMEM147-AS1, SZT2, NEMP1, CARF, DMTF1, CCDC191, UBE2L3, ALG13, FUS, SF1, ARID1A, ANAPC2, ANKRD36, TRIM66, NUP160,
UNK, ZNF43, CEP192, CEP152, BRD2, CDK13, MED23, PNN, HNRNPL, EHMT1, HAUS5, POLR1HASP, WDR11, TMEM198B, LUC7L2, ASXL1, EDRF1, S100PBP, FUBP1, PRPF40A, ORC2, RBBP6, SETDB1, BRWD3, HPS4,
POLG2, CEP57, ZFC3H1, ZNF318, MYSM1, MBD1, KDM3A, DHX15, LENG8, KDM5A, ZNF700, GON4L, OGT, PPP4R3A, MMS19, DIDO1, UBR5, CCNT2, FANCD2, NFRKB, TPP2, BIRC6, LIG1, RBM39, EWSR1,
NUP107, IQCB1, TRRAP, CDK12, ATG2B, UBN2, CHD6, ZNF292, PROSER3, KHDC4, EDRF1-AS1, SUPT16H, HNRNPD, BPTF, KMT2D, ERCC5, TCERG1, CENPC, MKS1, MOV10, CCNT1, ARID4B, GDE1, CCDC14, SETX,
ADNP2, CHD2, UBXN7, DIS3L2, WDR90, TTLL3, CCDC124, PAXBP1, ZRANB2, MTR, ITPR3, TAF13, G2E3, HNRNPA1, GEMIN4, PCGF3, GADD45GIP1, ANKRD36B, NAA10, ANKLE2, TOMM40L, TSR3, SETD4, RFWD3, ERMARD,
ZBED5, CREBZF, GTF3C2, SRSF5, HMGXB3, POLI, ZNF236, ZC3H11A, SCAF8, TCF3, NIPBL, ZNF19, TTC17, UHRF2, ATAD2B, PRP4K, MICOS10, KMT2C, PIGL, PRPF8, DDX17, ACIN1, SMARCAD1, HAUS3, PCBP2,
RBM33, ZNF271P, BRD1, PCF11, CMTR1, PHF3, ZNF577, KDM2A, TOPBP1, SUDS3, MSRB2, DHX9, LAMTOR2, INO80D, UQCR11, NUP205, HMGN1, IST1, ZBTB37, CHCHD4, DCST2, HNRNPA2B1, ATXN2L, SF3B2, GPC2,
STUB1, SRRT, FNBP4, PRPF3, RPL32P3, NHLRC3, ZNF85, CNTROB, SYMPK, CEP44, GPATCH2, CAND1, RPL7A, CAD, SENP6, YLPM1, TTC1, ZSCAN12, PABIR2, NDUFAF4, CCAR2, MMS22L, RPS6, NONO, AP1G1,
COPS6, BCL7B, MGA, ZNF266, ZNF783, DPH3, DDX39B, FBXO43, PHIP, NPAT, RORA-AS1, UBL4A, RNF19A, H3-3B, ZGRF1, STK11IP, CUL9, ARGLU1, CSNK2A2, SRRM2, ZNF66, WDR27, XAB2, ZNF44, HNRNPM,
NUMA1, UBE2F, PTPRVP, SF3A2, CCAR1, POC5, TARDBP, FAM111A, NDUFB8, ACTR1A, PABPC1, SIN3B, BOD1L1, ATP5MK, ZNF662, ZNF439, PLEKHG4, SMG7, TTC12, NASP, MARCHF6, HNRNPU, PI4KB, DDX42, CASP2
